Gene set: Immunologic hypersensitivity
Species: Homo sapiens
Database: Enrichr library DisGeNET
Set type: genes associated with a disease
Resource: https://www.disgenet.org

Genes (14):
KLRC4 FAS UBAC2 HLA-B IL10 CCR1 IL23R ERAP1 TLR4 IL12A MEFV STAT4 C4A IL12A-AS1
